Organism: Caenorhabditis elegans
Source: WormEnrichr library Anatomic Associations WormBase 2018
Set type: genes associated with an anatomical structure

Genes (10):
acr-16, egl-5, etr-1, gsa-1, lev-11, plx-1, smp-1, tni-3, unc-45, unc-7

Set: anterior oblique muscle(WBbt:0005822)
